Relations of Homo sapiens BEST4 in MSigDB transcription factor motif sets, through Pathway Commons

BEST4 has its expression controlled by AR; PBX1; ZEB1.